Organism: Homo sapiens
Source: Harmonizome dataset GO Biological Process Annotations 2023
Set type: biological process
Association: gene-biological process associations from curated gene annotations
Measurement: association by literature curation

Genes (19):
- PKHD1 (PKHD1 ciliary IPT domain containing fibrocystin/polyductin)
- ACTA2 (actin alpha 2, smooth muscle)
- GRHL2 (grainyhead like transcription factor 2)
- RAB25 (RAB25, member RAS oncogene family)
- RILPL2 (Rab interacting lysosomal protein like 2)
- EXPH5 (exophilin 5)
- SIX3 (SIX homeobox 3)
- RILPL1 (Rab interacting lysosomal protein like 1)
- SIPA1L3 (signal induced proliferation associated 1 like 3)
- WNT5B (Wnt family member 5B)
- CLDN3 (claudin 3)
- SIPA1 (signal-induced proliferation-associated 1)
- DACT2 (dishevelled binding antagonist of beta catenin 2)
- WNT7B (Wnt family member 7B)
- POF1B (POF1B actin binding protein)
- WNT7A (Wnt family member 7A)
- ROS1 (ROS proto-oncogene 1, receptor tyrosine kinase)
- BFSP1 (beaded filament structural protein 1)
- TMEM79 (transmembrane protein 79)

Set: epithelial cell development
The process whose specific outcome is the progression of an epithelial cell over time, from its formation to the mature structure. An epithelial cell is a cell usually found in a two-dimensional sheet with a free surface. (Gene Ontology, GO_0002064)
Link: http://amigo.geneontology.org/amigo/term/GO_0002064
